Organism: Mus musculus (genes given as human orthologs)
Source: Harmonizome dataset Allen Brain Atlas Adult Mouse Brain Tissue Gene Expression Profiles
Set type: tissue
Association: gene-tissue associations by differential expression of gene across tissues
Measurement: gene expression by in situ hybridization

High expression (198):
TFF3, TRIM7, NYX, LRRC69, KRT16, ARMCX6, ITPKC, EFCAB11, PGM3, PGGHG, CA13, DGUOK, KDM2B, TSSK4, C1QB, WEE1, OR56A3, DDX47, TONSL, RLN3, USP39, SGO1, OR2T8, NR1H4, FNDC8,
RNF152, JAK2, NAPSA, DHX36, PLOD2, ASB1, SPTLC3, S100A9, NOL9, RNF111, RAB30, TMEM165, GTF2A1L, INSL6, TTF2, BAP1, IFT122, MTRFR, CRISP1, SPATA33, RHOV, YARS1, OSGIN2, NOX3, FGD5,
NFS1, AKAP8, PDGFRL, TENT5D, GSTM1, TMEM252, ZSCAN30, SLC17A8, TET2, RETSAT, NSRP1, TRMO, CCDC124, DUS2, GGCT, MITD1, ORAI1, YPEL5, C1RL, FAM8A1, IL22RA1, FGFR4, CCDC51, SYCP3, EPG5,
RIPK1, PLD1, SLC27A3, KIF26A, CORIN, BBS5, MRPL18, KLHDC8A, ERMP1, DIP2C, DDX3X, TMPRSS12, TPH2, TOMM22, NCKIPSD, DBX1, FAM78B, PPM1A, GJB3, HIGD1C, PTGER2, ABRA, GSK3B, BICD1, MTMR2,
PARG, BRI3BP, NUDT11, P2RX5, MMP12, SLC22A3, FYTTD1, CSGALNACT2, COX14, BCAS3, TEX35, ATP8B1, PHB2, ATAD3A, RPUSD4, SUPT16H, SUN3, WASHC3, ZNF143, TTC23L, TSC1, TTC9C, HSPA9, DTX3L, MAPK8IP1,
CLDN22, GPHN, SUSD1, SNRNP48, DDX59, MTO1, CHRAC1, BRCA2, EIF2AK1, LPP, SLC36A4, RBPJ, TMEM208, COASY, TMEM127, VPS33B, TBXAS1, NDOR1, PDE6B, NSUN4, FBXO33, DCTN3, MRFAP1, TESPA1, MARCHF10,
TMEM87A, TMEM192, AP3S2, TAF4, AMTN, P4HTM, SNRPD3, AMBN, PGCKA1, MTF2, EYA3, TBC1D8B, HAPLN2, GLRB, ESD, LYPD6B, BATF, PIK3R4, NUDT15, B3GAT3, BOD1, MID1, MKRN3, BLOC1S5, OPTN,
ZNF384, UBL3, CNST, SEC24A, CASP9, NBEAL2, GGA3, CHCHD2, RPL24, NAP1L4, COPG2, PCMTD1, USP48, PDCD2, BCL2L13, MRPL21, RPGRIP1L, FBXO3, OASL, SDHAF3, FAM124B, SLC7A13, NUDT22

Low expression (182):
MCOLN2, SERPINB9, PRELID2, IL5, COMMD1, TMEM202, SLC16A7, SERPINA10, GPR15, ADAM20, SLC66A1, ANG, FBXO6, SLC44A4, CYP3A7, COX7A1, RPL27, KCNK5, CNKSR1, HBEGF, SLC22A16, CCDC73, ICAM5, TNIK, SLC39A8,
YPEL1, LUM, OR10P1, DBX2, LAMC2, MNMIP1, CPED1, YAE1, AQP2, DPEP1, MEI4, GDF2, CCDC175, RDH5, BSND, BIK, KMO, LCA5L, MYBPC1, CENPE, MTX1, MYLIP, DYTN, PNP, FAIM,
ATP6V0D2, SLAMF9, SERINC4, ZDHHC6, GPR33, ARHGEF26, SLC16A8, TICAM1, CYB5D2, NRROS, GMEB2, CKMT2, DPYD, RBM44, CPPED1, TMEM121B, WFDC9, SPIN4, LRRK2, TM9SF1, MTHFS, CEL, SCGB1A1, MERTK, VWA3B,
FOXO1, UGT2A3, SPATA25, CFAP96, LIMA1, LCP2, TCP11L2, ZBTB37, CXCL17, ADAM11, RASAL3, IL23A, CLDN6, SEPTIN12, STKLD1, DNAAF19, PRDX6, SULT1B1, EYA1, NADK2, KIRREL3, MAPK4, OBP2B, CALB1, UBE2W,
NRAP, ZNF14, IL21R, UNC5C, ATP7A, ARL13A, GPX6, SRA1, TMEM221, TINAGL1, XRCC4, HLF, TRIM45, CEP57, PGK2, SERPINA7, HTR5A, GNG10, COL4A3, TNS3, GRXCR1, POU4F2, HAUS7, TAGLN2, PDE6A,
SCUBE2, CD177, TNNI2, OR1I1, ACAP3, IGFN1, RAMP1, CD84, LOC152586, NECAP2, MRO, FCGBP, TMEM42, MRC2, PLEC, PDE11A, GNRH1, B3GNT3, ADAMTSL1, IL18, SAXO2, RTP2, KCNK4, CCR8, FYCO1,
KRTCAP3, NNMT, HYAL4, NFE2, DAZ2, FOXL1, LOXL4, CAV3, PTER, FXYD5, CACNA1S, CCDC57, TRAPPC6A, RCCD1, AIF1, SLC34A3, RAB3D, INF2, ARHGAP1, AP1S3, PDZRN3, MORN2, LGALS3, CA12, CELF2,
MMD, PCDHGB2, VSIG4, APBB1IP, CREB3L4, TASOR, IL7

Set: intermediate stratum of r2BI
